Disease: cutaneous leishmaniasis
Species: Xenopus tropicalis
Database: Alliance of Genome Resources disease annotations
Description: A leishmaniasis that involves skin infection caused by Leishmania species, resulting in one or more cutaneous lesions.
Identifier: DOID:9111
Synonyms: American Leishmaniasis; Asian desert cutaneous leishmaniasis; Cutaneous Leishmaniases; leproid leishmaniasis; New World Leishmaniasis; Old World Leishmaniasis
Parent terms: is a leishmaniasis
Child terms with annotated genes: mucocutaneous leishmaniasis (2)
Evidence codes: IEA electronic annotation

Associated genes (16):
- cat (catalase, gene 1): marker via orthology, IEA based on CAT (Hsa)
- cat.2 (catalase, gene 2): marker via orthology, IEA based on CAT (Hsa)
- cat.3 (catalase, gene 3): marker via orthology, IEA based on CAT (Hsa)
- ccr2 (chemokine (C-C motif) receptor 2): implicated via orthology, IEA based on CCR5 (Hsa)
- col1a1 (collagen, type I, alpha 1): implicated via orthology, IEA based on COL1A1 (Hsa)
- dmbt1l (deleted in malignant brain tumors 1 protein like): marker via orthology, IEA based on CD163 (Hsa)
- foxp3 (forkhead box P3): marker via orthology, IEA based on FOXP3 (Hsa)
- il10 (interleukin 10): marker via orthology, IEA based on IL10 (Hsa)
- LOC100485927 (toll-like receptor 2 type-2): marker via orthology, IEA based on TLR2 (Hsa)
- lta (lymphotoxin alpha): implicated via orthology, IEA based on LTA (Hsa)
- mmp2 (matrix metallopeptidase 2): marker via orthology, IEA based on MMP2 (Hsa)
- slc11a1 (solute carrier family 11 member 1): implicated via orthology, IEA based on SLC11A1 (Hsa)
- sod1 (superoxide dismutase 1): marker via orthology, IEA based on SOD1 (Hsa)
- tlr2 (toll like receptor 2): marker via orthology, IEA based on TLR2 (Hsa)
- tlr9 (toll like receptor 9): marker via orthology, IEA based on TLR9 (Hsa)
- tnf (tumor necrosis factor): implicated via orthology, IEA based on TNF (Hsa)
